Organism: Homo sapiens
Source: Alliance of Genome Resources disease annotations
Evidence codes: IAGP association of genotype and phenotype; IEA electronic annotation

Associated genes (1):
- PKHD1 (PKHD1 ciliary IPT domain containing fibrocystin/polyductin): implicated via orthology, IEA based on Pkhd1 (Mmu) | implicated, IAGP

Disease: polycystic kidney disease 4
A autosomal recessive polycystic kidney disease that has material basis in mutation in the PKD4 gene.
Identifier: DOID:0080212
Synonyms: infantile polycystic kidney disease, type 1; infantile polycystic kidney disease, type I; PKD4; PKHD1; polycystic kidney and hepatic disease 1; polycystic kidney and hepatic disease 1 (autosomal recessive)
Parent terms: is a autosomal recessive polycystic kidney disease
